Gene set: T Helper1 (Th1) cell:Brain
Species: Homo sapiens
Database: Enrichr library CellMarker Augmented 2021
Set type: marker genes of a cell type
Resource: http://biocc.hrbmu.edu.cn/CellMarker/

Genes (97):
TRBV7-2, CD244, SLAMF6, S1PR4, TRBC1, NLRC3, NCR3, ARHGAP9, SIRPG, GPR174, FASLG, TIGIT, IL18RAP, IL12RB1, ITGB7, CD28, IGHV1OR15-1, SELL, SH2D1A, MYO1G, CD52, DOK2, CST7, LCK, P2RY10,
CD247, UBASH3A, CYTIP, TRBV29-1, IL2RG, GZMA, LY9, TRAV4, CD3D, TRGV10, BIN2, CD48, GPR65, GZMH, TRAF3IP3, LTA, CEACAM21, CXorf65, CCR6, TRAV12-3, GNLY, TRBV2, SIT1, ICOS, TRAV17,
SASH3, TAGAP, CD53, SLAMF1, TRAC, MS4A1, GZMK, TRAV8-6, CD6, ZAP70, CD3E, PTPRC, LTB, CD96, TRAV13-1, TRAV12-2, IL2RB, JAML, TBC1D10C, RASAL3, RHOH, PRF1, PSTPIP1, SNX20, KLRB1,
TBX21, CD5, SCML4, NKG7, TRAT1, PTPRCAP, BTLA, TRBV5-1, MAP4K1, CD40LG, ACAP1, CXCR3, C16orf54, CCR7, CD3G, ITGAL, PYHIN1, CD2, ARHGAP30, GPR171, GZMB, TRBV19
